# Menkes disease

Organism: Homo sapiens
Source: Orphanet rare diseases and associated genes

A rare congenital disorder of copper metabolism with severe multisystemic manifestations that are primarily characterized by progressive neurodegeneration and marked connective tissue anomalies. A pathognomonic feature is the typical sparse, abnormal steely hair.

Associated genes (1):
- ATP7A (ATPase copper transporting alpha): disease-causing germline mutation(s) (loss of function), PMID:20301586

Identifier: ORPHA:565
Parent terms: is a Disorder of copper metabolism; is a Syndromic hair shaft abnormality; is a Neurometabolic disease; is a Metal transport or utilization disorder with epilepsy; is a Rare syndromic intellectual disability without multiple congenital anomalies/dysmorphic syndrome
